atrial cardiac muscle cell action potential
Homo sapiens, Harmonizome dataset GO Biological Process Annotations 2015

An action potential that occurs in an atrial cardiac muscle cell. (Gene Ontology, GO_0086014)

Link: http://amigo.geneontology.org/amigo/term/GO:0086014
Set type: biological process

Genes (8):
ANK2 GJA1 GJC1 KCNA5 KCNE5 KCNQ1 NUP155 SCN3B
